hyperprolinemia type 1
Homo sapiens, Rat Genome Database disease ontology annotations

A hyperprolinemia that has material basis in homozygous or compound heterozygous mutation in the proline dehydrogenase gene on chromosome 22q11.

Identifier: DOID:0080542
Synonyms: HPI; Hyperprolinemia Type I; HYRPRO1; proline dehydrogenase deficiency; proline hydrogenase deficiency; proline oxidase deficiency
Parent terms: is a autosomal recessive disease; is a hyperprolinemia
Evidence codes: IAGP association of genotype and phenotype

Genes annotated directly (1):
- PRODH (proline dehydrogenase 1): IAGP from ClinVar; IAGP from ClinVar PMID:12217952; IAGP from ClinVar PMID:12525555; 6 more | susceptibility, IAGP from OMIM
